# bis(5'-adenosyl)-hexaphosphatase activity (GO:0034431)

Organism: Homo sapiens
Source: miEAA, GO Annotations indirect mature

microRNAs (202):
hsa-let-7a-5p, hsa-let-7f-5p, hsa-miR-100-3p, hsa-miR-106a-5p, hsa-miR-106b-5p, hsa-miR-10a-5p, hsa-miR-10b-5p, hsa-miR-1179, hsa-miR-1180-5p, hsa-miR-122-5p, hsa-miR-1224-3p, hsa-miR-1233-5p, hsa-miR-1253, hsa-miR-1267, hsa-miR-1279, hsa-miR-129-5p, hsa-miR-1295b-5p, hsa-miR-136-5p, hsa-miR-143-3p, hsa-miR-143-5p, hsa-miR-150-5p, hsa-miR-153-5p, hsa-miR-16-5p, hsa-miR-17-5p, hsa-miR-186-3p,
hsa-miR-1912-3p, hsa-miR-192-5p, hsa-miR-197-3p, hsa-miR-200c-5p, hsa-miR-203b-3p, hsa-miR-204-5p, hsa-miR-20a-5p, hsa-miR-20b-5p, hsa-miR-211-5p, hsa-miR-212-5p, hsa-miR-215-5p, hsa-miR-221-5p, hsa-miR-302a-3p, hsa-miR-302a-5p, hsa-miR-302b-3p, hsa-miR-302c-3p, hsa-miR-302d-3p, hsa-miR-302e, hsa-miR-30c-1-3p, hsa-miR-30c-2-3p, hsa-miR-30c-5p, hsa-miR-31-5p, hsa-miR-3135b, hsa-miR-3155a, hsa-miR-3155b,
hsa-miR-3170, hsa-miR-3176, hsa-miR-3185, hsa-miR-329-3p, hsa-miR-338-5p, hsa-miR-339-5p, hsa-miR-34a-5p, hsa-miR-34c-5p, hsa-miR-361-3p, hsa-miR-3616-3p, hsa-miR-362-3p, hsa-miR-3622b-5p, hsa-miR-3652, hsa-miR-3664-5p, hsa-miR-367-5p, hsa-miR-371a-5p, hsa-miR-371b-5p, hsa-miR-372-3p, hsa-miR-372-5p, hsa-miR-373-3p, hsa-miR-373-5p, hsa-miR-3922-3p, hsa-miR-3938, hsa-miR-3941, hsa-miR-4282,
hsa-miR-4291, hsa-miR-4310, hsa-miR-4312, hsa-miR-4325, hsa-miR-4421, hsa-miR-4422, hsa-miR-4423-5p, hsa-miR-4430, hsa-miR-4436b-3p, hsa-miR-4456, hsa-miR-449a, hsa-miR-449b-5p, hsa-miR-4524a-3p, hsa-miR-4534, hsa-miR-4632-5p, hsa-miR-4639-3p, hsa-miR-4653-3p, hsa-miR-4659a-3p, hsa-miR-4659b-3p, hsa-miR-4684-5p, hsa-miR-4699-5p, hsa-miR-4708-5p, hsa-miR-4714-5p, hsa-miR-4753-3p, hsa-miR-4755-5p,
hsa-miR-4757-5p, hsa-miR-4768-5p, hsa-miR-4770, hsa-miR-4786-5p, hsa-miR-4797-5p, hsa-miR-484, hsa-miR-493-5p, hsa-miR-5006-3p, hsa-miR-5007-3p, hsa-miR-500b-3p, hsa-miR-504-3p, hsa-miR-507, hsa-miR-5089-5p, hsa-miR-512-3p, hsa-miR-514a-5p, hsa-miR-5190, hsa-miR-519d-3p, hsa-miR-520a-3p, hsa-miR-520b-3p, hsa-miR-520c-3p, hsa-miR-520d-3p, hsa-miR-520e-3p, hsa-miR-520g-3p, hsa-miR-520h, hsa-miR-526b-3p,
hsa-miR-526b-5p, hsa-miR-541-3p, hsa-miR-548c-3p, hsa-miR-548e-5p, hsa-miR-550a-3p, hsa-miR-550b-3p, hsa-miR-557, hsa-miR-5587-5p, hsa-miR-5693, hsa-miR-5698, hsa-miR-5699-3p, hsa-miR-593-3p, hsa-miR-603, hsa-miR-6088, hsa-miR-616-5p, hsa-miR-617, hsa-miR-623, hsa-miR-633, hsa-miR-6499-3p, hsa-miR-6501-5p, hsa-miR-6505-3p, hsa-miR-6513-3p, hsa-miR-6514-5p, hsa-miR-654-5p, hsa-miR-6728-3p,
hsa-miR-6731-5p, hsa-miR-6732-3p, hsa-miR-6734-3p, hsa-miR-6735-5p, hsa-miR-6744-3p, hsa-miR-6747-3p, hsa-miR-6758-3p, hsa-miR-6769a-5p, hsa-miR-6769b-5p, hsa-miR-6778-3p, hsa-miR-6778-5p, hsa-miR-6788-5p, hsa-miR-6794-3p, hsa-miR-6801-5p, hsa-miR-6805-3p, hsa-miR-6809-3p, hsa-miR-6818-3p, hsa-miR-6828-3p, hsa-miR-6832-3p, hsa-miR-6832-5p, hsa-miR-6833-3p, hsa-miR-6835-3p, hsa-miR-6855-5p, hsa-miR-6871-5p, hsa-miR-6873-5p,
hsa-miR-6875-3p, hsa-miR-6878-3p, hsa-miR-6878-5p, hsa-miR-6879-5p, hsa-miR-6890-5p, hsa-miR-6895-3p, hsa-miR-7106-3p, hsa-miR-7114-3p, hsa-miR-7157-5p, hsa-miR-7158-3p, hsa-miR-744-3p, hsa-miR-766-3p, hsa-miR-767-3p, hsa-miR-7703, hsa-miR-7705, hsa-miR-7843-5p, hsa-miR-7973, hsa-miR-8055, hsa-miR-8060, hsa-miR-8073, hsa-miR-8082, hsa-miR-8085, hsa-miR-8485, hsa-miR-9-3p, hsa-miR-92a-2-5p,
hsa-miR-93-5p, hsa-miR-9500
